microRNA set: NONMMUG035426
Species: Mus musculus
Database: miEAA, NPInter mature

microRNAs (3):
mmu-miR-758-3p, mmu-miR-134-5p, mmu-miR-153-3p
